# microspore, flower

Organism: Oryza sativa
Source: Plant Cell Marker DataBase
Tissue: flower

Markers, bulk rna-seq evidence (25):
LOC4343804, P0675B10.131, Os03g0824900, Os04g0174500, LOC4338138, LOC4351177, LOC4337224, Os01g0720100, LOC_Os10g32150, Os01g0903000, LOC4332976, Os06g0682750, LOC107275600, LOC4348112, LOC4327808, LOC4326343, LOC4342144, LOC4331542, Os08g0227900, LOC4336445, LOC4348337, Os07g0514600, LOC4326940, LOC4352903, LOC4334113

Markers, experimental evidence (2):
- LOC_Os03g07140: PMID 21705642
- LOC_Os08g31080: PMID 27796586

Plant Ontology: PO:0020048
